Organism: Homo sapiens
Source: miEAA, miRPathDB GO Biological process mature

microRNAs (2):
hsa-miR-214-3p, hsa-miR-146a-5p

microRNA set: regulation of macrophage apoptotic process
